liver development
Xenopus tropicalis, Gene Ontology annotations

The process whose specific outcome is the progression of the liver over time, from its formation to the mature structure. The liver is an exocrine gland which secretes bile and functions in metabolism of protein and carbohydrate and fat, synthesizes substances involved in the clotting of the blood, synthesizes vitamin A, detoxifies poisonous substances, stores glycogen, and breaks down worn-out erythrocytes.

Identifier: GO:0001889
Parent terms: is a gland development; part of hepaticobiliary system development
Child terms with annotated genes: hepatocyte differentiation (3)
Aspect: biological process
Evidence codes: IBA biological aspect of ancestor; IEA electronic annotation; ISS sequence or structural similarity

Genes annotated directly (6):
- gfer (growth factor, augmenter of liver regeneration): involved in, IBA
- hhex (hematopoietically expressed homeobox): acts upstream of or within, ISS
- hnf1a (HNF1 homeobox A): acts upstream of or within, IEA
- hnf1b (HNF1 homeobox B): acts upstream of or within, IEA
- met (MET proto-oncogene, receptor tyrosine kinase): involved in, IBA
- prkcsh (PRKCSH beta subunit of glucosidase II): involved in, IBA

Further genes annotated to more specific terms (3):
pck2 pck1 prox1
